# TET1 (tet methylcytosine dioxygenase 1)

Organism: Homo sapiens
Source: ChEA3 tissue library, lung
Content: genes co-expressed with the factor in samples of this tissue

Co-expressed genes (300):
FREM1, TRIM24, RFX7, PEG3, VCAN, PTPRD, BPTF, SOX5, FREM2, FAT4, ZNF711, CSRNP3, TRIM71, MGA, WNK3, ARID2, ZMYM4, TUT4, ALMS1, SHISA6, SALL2, ZNF608, EGFEM1P, SIM2, ADGRB3,
NREP, ARHGAP28, H1-1, SETD2, NUDT4, LCOR, ADGRL3, UNC5C, KAT6B, RP11-162G10.1, CLASP1, PIEZO2, APC, ZNF532, FKBP1AP2, TAOK1, MIB1, PHF3, TNKS, ANKRD17, AC021876.4, TTC3, PDS5B, ZBED6, SOS1,
ZBTB39, ZKSCAN2, NSD1, FAT3, GUCY1A2, ERCC6L2, GHRL, ZNF730, HECTD2, SULT1E1, CHD6, SLC38A11, ZMYM2, LGR5, PLP1, ZNF678, CBX5, ZNF292, KDM5B, CTD-2339M3.1, MEOX2, CEP97, RSPO2, ZNF462, PBRM1,
CNTN3, ZNF154, SMAD5, HFM1, B3GALT2, FUT9, KMT2A, MBD5, PRR14L, ZKSCAN8, NAALAD2, HBG2, KIAA1143, BRWD3, ZSCAN23, MMP16, NLGN1, RP11-648L3.1, UBN2, PYGO1, BMPR1A, TET2, N4BP2, ZKSCAN1, FUBP1,
TULP4, ZC3H11A, PCM1, GPATCH2L, ZNF236, DICER1, ZNF91, SCAF8, ABI2, ZNF84, CEP350, MED13, COL24A1, NHLRC2, IL17RD, BCOR, KDM5A, APPBP2, NFIB, NCOA6, TPR, PHIP, TP53BP1, MTRNR2L8, CEP290,
STOX2, HELZ, RP11-119F7.3, SLC2A3P1, ADAMTS6, BAZ2B, PRSS35, SBF2, SLC1A2, MPDZ, ZNF124, ATRNL1, RIF1, KLF12, SETD5, MEX3A, BNIP3P42, ROBO1, CDK6, DOK6, NF1, QSER1, TCF12, ZNF248, SIMC1,
MLLT10, ERC1, ZNF334, USP34, NSD3, RP11-317B17.4, SLC25A39P1, ZNF354C, CEP192, CCDC14, SLF2, TOP2B, RP11-1396O13.2, LATS1, PRTG, FAM117B, CHD9, ZNF197, ZZZ3, PIK3C2G, GTF2I, ATRX, ZBTB37, RP11-1023L17.1, PLPPR4,
PSMD10P1, ZNF518B, BTBD3, SPDYE5, ZNF451, RP11-551G24.2, CASP8AP2, PIK3C2A, BRWD1, PGAP1, ZNF782, TNFRSF19, ZNF518A, RBM12B, USF3, HNRNPA1P68, SUPT20H, RP1-152L7.5, ZNF260, KIF1B, ZNF510, STAB2, DOCK1, ZNF423, CREB1,
DPY19L3, TOX3, MTRNR2L10, ATAD2B, ZNF460, MTR, SESN3, MAP3K1, KIAA1958, PRRC2C, ZMYM3, TIAM2, ZNF776, CTNNA3, ASXL3, ROBO2, PTBP2, LRIG2, ZNF644, ZKSCAN7, MTRNR2L12, ZNF618, COL21A1, PTCH1, SMAD4,
ZNF286A, CCDC8, TLK2, ZNF407, ALG10B, VASH2, LARGE1, FZD3, PARG, ITSN1, RP11-1277A3.2, FNBP1L, TAS2R18P, BIRC6, LIG3, SCAF11, ZNF521, SMARCA5, FAT1, PARGP1, SHPRH, EMSY, MTRNR2L6, CCKAR, PABPC4L,
CHD7, DOCK7, BRD10, CNTLN, RP11-1035H13.3, ANKRD26, TFDP2, SMARCC1, RAVER2, LRRC37B, MED14, WRN, KMT2C, FOXP2, PRDX3P4, KLHL23, NDFIP1P1, DCP2, SOX6, BLOC1S5-TXNDC5, CPLANE1, WDFY3, GTF2IP12, HMBOX1, ZFP62,
SOX11, LRP6, ACVR2B, TENM4, ARHGAP21, TCAF1, ZNF43, TRIP11, SENP1, SETBP1, LGI2, R3HDM1, PFN1P2, STXBP4, RNF169, ZDBF2, SP1, RGS7BP, RP11-1236K1.8, MTRNR2L3, LIFR, MDN1, PABPC5, ADGRL2, ASH1L
